Organism: Caenorhabditis elegans
Source: Alliance of Genome Resources disease annotations
Evidence codes: IEA electronic annotation

Associated genes (1):
- wdr-62 (Cep57 centrosome microtubule-binding domain-containing protein;Protein kinase domain-containing protein;WD Repeat protein;WD_REPEATS_REGION domain-containing protein): implicated via orthology, IEA based on MAPKBP1 (Hsa)

Disease: nephronophthisis 20
A nephronophthisis that has material basis in homozygous or compound heterozygous mutation in the MAPKBP1 gene on chromosome 15q15.
Identifier: DOID:0111127
Synonyms: MAPKBP1-RELATED CONDITION; NPHP20
Parent terms: is a nephronophthisis
